GO term: response to insecticide
Species: Drosophila melanogaster
Database: Gene Ontology annotations
Description: Any process that results in a change in state or activity of a cell or an organism (in terms of movement, secretion, enzyme production, gene expression, etc.) as a result of an insecticide stimulus. Insecticides are chemicals used to kill insects.
Identifier: GO:0017085
Parent terms: is a response to toxic substance
Child terms with annotated genes: insecticide metabolic process (7); response to DDT (9)
Aspect: biological process
Evidence codes: IDA direct assay; IEA electronic annotation; IMP mutant phenotype

Genes annotated directly (13):
- Cyp12a4 (Cytochrome P450 12a4): involved in, IMP PMID:16120680
- Cyp12d1-d (Cytochrome P450 12d1 distal): involved in, IMP PMID:17456446
- Cyp12d1-p (Cytochrome P450 12d1 proximal): involved in, IMP PMID:17456446
- Cyp6g1 (Cytochrome P450 6g1): involved in, IMP PMID:11810226; IMP PMID:12351787; IMP PMID:12826097; IMP PMID:17456446; 1 more
- Cyp6g2 (Cytochrome P450 6g2): involved in, IMP PMID:17456446
- Gr66a (Gustatory receptor 66a): involved in, IMP PMID:22279227
- Gr8a (Gustatory receptor 8a): involved in, IMP PMID:22279227
- Mdr49 (Multi drug resistance 49): involved in, IMP PMID:29056374; IEA
- Mdr50 (Multi drug resistance 50): involved in, IMP PMID:29056374; IEA
- Mdr65 (Multi drug resistance 65): involved in, IMP PMID:29056374; IEA
- mtt (mangetout): involved in, IDA PMID:19564899; IMP PMID:19564899
- nAChRalpha1 (nicotinic Acetylcholine Receptor alpha1): involved in, IMP PMID:18405830
- nAChRbeta2 (nicotinic Acetylcholine Receptor beta2): involved in, IMP PMID:18405830

Further genes annotated to more specific terms (6):
Cyp6a2, Cyp6a8, Cyp6t1, Cyp6t3, Cyp6v1, Cyp6w1
